PLA1A
Homo sapiens, Harmonizome dataset Pathway Commons Protein-Protein Interactions

phospholipase A1 member A. The protein encoded by this gene is a phospholipase that hydrolyzes fatty acids at the sn-1 position of phosphatidylserine and 1-acyl-2-lysophosphatidylserine. This secreted protein hydrolyzes phosphatidylserine in liposomes. Three transcript variants encoding different isoforms have been found for this gene.[provided by RefSeq, May 2011] (NCBI Entrez Gene Database, 51365)

Link: http://www.ncbi.nlm.nih.gov/gene/51365
Set type: interacting protein
Association: protein-protein associations from low-throughput or high-throughput protein-protein interaction data
Measurement: association by data aggregation

Genes (120):
- ANXA2 (annexin A2)
- UBB (ubiquitin B)
- KCTD3 (potassium channel tetramerization domain containing 3)
- H2AX (H2A.X variant histone)
- ARRB1 (arrestin beta 1)
- HSPA5 (heat shock protein family A (Hsp70) member 5)
- CALD1 (caldesmon 1)
- RPS8 (ribosomal protein S8)
- HSPA7 (heat shock protein family A (Hsp70) member 7 (pseudogene))
- STXBP5 (syntaxin binding protein 5)
- FLNA (filamin A)
- CFL1 (cofilin 1)
- ACTA1 (actin alpha 1, skeletal muscle)
- SAG (S-antigen visual arrestin)
- YWHAG (tyrosine 3-monooxygenase/tryptophan 5-monooxygenase activation protein gamma)
- TTN (titin)
- POLR2E (RNA polymerase II, I and III subunit E)
- PIK3R2 (phosphoinositide-3-kinase regulatory subunit 2)
- ZRANB2 (zinc finger RANBP2-type containing 2)
- RBM10 (RNA binding motif protein 10)
- POTEKP (POTE ankyrin domain family member K, pseudogene)
- ACTB (actin beta)
- POLR1G (RNA polymerase I subunit G)
- S100A9 (S100 calcium binding protein A9)
- CPNE8 (copine 8)
- H4C6 (H4 clustered histone 6)
- APP (amyloid beta precursor protein)
- LIMA1 (LIM domain and actin binding 1)
- RGS3 (regulator of G protein signaling 3)
- SCYL2 (SCY1 like pseudokinase 2)
- TUBA4A (tubulin alpha 4a)
- H1-10 (H1.10 linker histone)
- DHRS2 (dehydrogenase/reductase 2)
- RPL7A (ribosomal protein L7a)
- MYH9 (myosin heavy chain 9)
- CTTN (cortactin)
- G3BP1 (G3BP stress granule assembly factor 1)
- APLP1 (amyloid beta precursor like protein 1)
- HDLBP (high density lipoprotein binding protein)
- WDR77 (WD repeat domain 77)
- RPL6 (ribosomal protein L6)
- NUCLEOLIN (nucleolin multifunctional protein)
- YWHAB (tyrosine 3-monooxygenase/tryptophan 5-monooxygenase activation protein beta)
- STK38L (serine/threonine kinase 38 like)
- HSPA1B (heat shock protein family A (Hsp70) member 1B)
- CALM1 (calmodulin 1)
- PRMT5 (protein arginine methyltransferase 5)
- VIM (vimentin)
- NOLC1 (nucleolar and coiled-body phosphoprotein 1)
- TCOF1 (treacle ribosome biogenesis factor 1)
- EIF3I (eukaryotic translation initiation factor 3 subunit I)
- ZYX (zyxin)
- H1-2 (H1.2 linker histone, cluster member)
- PPIA (peptidylprolyl isomerase A)
- HNRNPA1 (heterogeneous nuclear ribonucleoprotein A1)
- DPY30 (dpy-30 histone methyltransferase complex regulatory subunit)
- NPM1 (nucleophosmin 1)
- HNRNPU (heterogeneous nuclear ribonucleoprotein U)
- ARPC5 (actin related protein 2/3 complex subunit 5)
- TMPO (thymopoietin)
- SPIN1 (spindlin 1)
- DMD (dystrophin)
- KIF2C (kinesin family member 2C)
- YES1 (YES proto-oncogene 1, Src family tyrosine kinase)
- EIF4B (eukaryotic translation initiation factor 4B)
- PPM1A (protein phosphatase, Mg2+/Mn2+ dependent 1A)
- PTCH2 (patched 2)
- CSN2 (casein beta)
- CLTA (clathrin light chain A)
- HNF1A (HNF1 homeobox A)
- POLR1E (RNA polymerase I subunit E)
- RPL3 (ribosomal protein L3)
- TUBA3C (tubulin alpha 3c)
- ACTBL2 (actin beta like 2)
- PIK3C2A (phosphatidylinositol-4-phosphate 3-kinase catalytic subunit type 2 alpha)
- FASN (fatty acid synthase)
- INA (internexin neuronal intermediate filament protein alpha)
- RPS2 (ribosomal protein S2)
- ROCK1 (Rho associated coiled-coil containing protein kinase 1)
- POLR1C (RNA polymerase I and III subunit C)
- HSPA8 (heat shock protein family A (Hsp70) member 8)
- DGKE (diacylglycerol kinase epsilon)
- THRAP3 (thyroid hormone receptor associated protein 3)
- TMOD3 (tropomodulin 3)
- KTN1 (kinectin 1)
- DGKG (diacylglycerol kinase gamma)
- RPL22 (ribosomal protein L22)
- HSPA9 (heat shock protein family A (Hsp70) member 9)
- XRCC5 (X-ray repair cross complementing 5)
- PPM1B (protein phosphatase, Mg2+/Mn2+ dependent 1B)
- ARRB2 (arrestin beta 2)
- STK38 (serine/threonine kinase 38)
- H2BC17 (H2B clustered histone 17)
- MYL6 (myosin light chain 6)
- ARHGAP32 (Rho GTPase activating protein 32)
- ARR3 (arrestin 3)
- MPRIP (myosin phosphatase Rho interacting protein)
- NDUFS1 (NADH:ubiquinone oxidoreductase core subunit S1)
- H2AC13 (H2A clustered histone 13)
- KIF3A (kinesin family member 3A)
- EEF1A2 (eukaryotic translation elongation factor 1 alpha 2)
- BACH2 (BACH transcriptional regulator 2)
- MAP3K1 (mitogen-activated protein kinase kinase kinase 1)
- DGKZ (diacylglycerol kinase zeta)
- DGKH (diacylglycerol kinase eta)
- UBA52 (ubiquitin A-52 residue ribosomal protein fusion product 1)
- ACACA (acetyl-CoA carboxylase alpha)
- SF3B2 (splicing factor 3b subunit 2)
- HNRNPH1 (heterogeneous nuclear ribonucleoprotein H1)
- SNRPD1 (small nuclear ribonucleoprotein D1 polypeptide)
- GSN (gelsolin)
- POLR1A (RNA polymerase I subunit A)
- TUBB (tubulin beta class I)
- PKM (pyruvate kinase M1/2)
- NOP10 (NOP10 ribonucleoprotein)
- USP24 (ubiquitin specific peptidase 24)
- DNAH3 (dynein axonemal heavy chain 3)
- TUBA1C (tubulin alpha 1c)
- MYO1C (myosin IC)
- CLTC (clathrin heavy chain)
